cardiofaciocutaneous syndrome 3
Danio rerio, Alliance of Genome Resources disease annotations

A cardiofaciocutaneous syndrome that has material basis in heterozygous mutation in the MAP2K1 gene on chromosome 15q22.31.

Identifier: DOID:0111462
Synonyms: CFC3
Parent terms: is a autosomal dominant disease; is a cardiofaciocutaneous syndrome
Evidence codes: IEA electronic annotation

Associated genes (1):
- map2k1 (mitogen-activated protein kinase kinase 1): implicated via orthology, IEA based on MAP2K1 (Hsa)
